Organism: Homo sapiens
Source: CellMarker 2.0
Tissue: Lymph
Condition: Non-Hodgkin's Lymphoma

Marker genes (10):
- CD22 (CD22 molecule): experiment (PMID 32444689)
- CTLA4 (cytotoxic T-lymphocyte associated protein 4): experiment (PMID 32444689)
- CD19 (CD19 molecule): experiment (PMID 32444689)
- CD27 (CD27 molecule): experiment (PMID 32444689)
- B2M (beta-2-microglobulin): experiment (PMID 32444689)
- MS4A1 (membrane spanning 4-domains A1): experiment (PMID 32444689)
- SDC1 (syndecan 1): reported as CD138; experiment (PMID 32444689)
- CD86 (CD86 molecule): experiment (PMID 32444689)
- CD38 (CD38 molecule): experiment (PMID 32444689)
- CD80 (CD80 molecule): experiment (PMID 32444689)

Cell type: B cell, Lymph, Non-Hodgkin's Lymphoma
Cell Ontology: CL:0000236
Papers: Combining gene expression profiling and machine learning to diagnose B-cell non-Hodgkin lymphoma. Blood cancer journal 2020 (PMID 32444689)
